Organism: Schizosaccharomyces pombe
Source: Gene Ontology annotations
Aspect: cellular component
Evidence codes: IDA direct assay; IEA electronic annotation; IPI physical interaction

Genes annotated directly (4):
- lsd1 (histone demethylase SWIRM1): part of, IDA PMID:17371846; IDA PMID:17434129; IPI PMID:17434129; IDA PMID:17440621; 1 more
- phf1 (PHD finger domain-containing protein Phf1): part of, IDA PMID:17371846; IDA PMID:17434129; IPI PMID:17434129; IDA PMID:17440621; 1 more
- phf2: part of, IDA PMID:17371846; IDA PMID:17434129; IPI PMID:17434129; IDA PMID:17440621; 1 more
- lsd2 (histone demethylase SWIRM2): part of, IDA PMID:17371846; IDA PMID:17434129; IPI PMID:17434129; IDA PMID:17440621; 1 more

GO term: Lsd1/2 complex
A nucleosome-binding protein complex that comprises two SWIRM domain histone demethylases and two PHD finger proteins. The complex is involved in transcriptional regulation via heterochromatic silencing and the regulation of chromatin boundary formation, and was first identified in fission yeast.
Identifier: GO:0033193
Synonyms: SAPHIRE complex; Swm complex
Parent terms: is a protein-containing complex; part of chromosome
